staurosporine
Homo sapiens, Harmonizome dataset GeneRIF Biological Term Annotations

An indolocarbazole alkaloid that has formula C28H26N4O3. (Chemical Entities of Biological Interest Ontology, CHEBI_15738)

Set type: biological term
Association: gene-biological term associations from literature-supported statements describing functions of genes
Measurement: association by literature curation

Genes (23):
APAF1, BAK1, BAX, BCL2, BCL2L1, CASP3, CASP9, CCNA1, CDH1, CDKN1B, EGF, FYN, IFT57, MAP3K5, MAPKAPK2, PHB1, PRKCA, RPS6KB1, SNAI1, SNCA, TIMP1, ZAP70, ZNF148
